Organism: Canis lupus familiaris
Source: Gene Ontology annotations
Aspect: biological process
Evidence codes: IBA biological aspect of ancestor; IEA electronic annotation

Genes annotated directly (3):
- CYP11B1 (cytochrome P450 family 11 subfamily B member 1): involved in, IBA; IEA
- CYP27C1 (cytochrome P450 family 27 subfamily C member 1): involved in, IBA; IEA
- CYP11A1 (cytochrome P450 family 11 subfamily A member 1): involved in, IBA; IEA

Genes annotated directly: involved in, IEA (4):
- CYP24A1 (cytochrome P450 family 24 subfamily A member 1)
- HSD11B2 (hydroxysteroid 11-beta dehydrogenase 2)
- CYP27B1 (cytochrome P450 family 27 subfamily B member 1)
- CYP27A1 (cytochrome P450 family 27 subfamily A member 1)

Further genes annotated to more specific terms (1):
- CYP21A2 (cytochrome P450c21)

GO term: cortisol metabolic process
The chemical reactions and pathways involving cortisol, the steroid hormone 11-beta-17,21-trihydroxypregn-4-ene-3,20-dione. Cortisol is synthesized from cholesterol in the adrenal gland and controls carbohydrate, fat and protein metabolism and has anti-inflammatory properties.
Identifier: GO:0034650
Synonyms: cortisol metabolism
Parent terms: is a glucocorticoid metabolic process; is a primary alcohol metabolic process; is a ketone metabolic process; is a olefinic compound metabolic process; is a tertiary alcohol metabolic process
Child terms with annotated genes: cortisol biosynthetic process (1)
